Acute Chest Syndrome
Homo sapiens, Harmonizome dataset HuGE Navigator Gene-Phenotype Associations

A lung disease that involves a vasoocclusive crisis of the pulmonary vasculature seen in patients with sickle cell anemia. The crisis is initiated by a lung infection, and the resulting inflammation and loss of oxygen tension leads to sickling of red cells and further vasoocclusion. The disease has_symptom fever, has_symptom pleuritic chest pain, has_symptom tachypnea, has_symptom cough, has_symptom hypoxemia, has_symptom marked leukocytosis, and has_symptom diffuse infiltrates on chest radiograph. (Human Disease Ontology, DOID_1584)

Set type: phenotype
Association: gene-phenotype associations by automated GWAS curation
Measurement: genetic association by text-mining

Genes (6):
VEGFA ITGA2B HMOX1 GP1BA ITGA2 ITGB3
